Relations of Homo sapiens FZD6 in MSigDB transcription factor motif sets, through Pathway Commons

FZD6 has its expression controlled by ETS2; MAX; MYC; PITX2; STAT5A.